Organism: Mus musculus
Source: Alliance of Genome Resources curated wild-type expression
Aspect: anatomical structure

Genes expressed here (4):
- Fgf4 (fibroblast growth factor 4): (TS13, RNA in situ) PMID:21331042
- Fgf8 (fibroblast growth factor 8): (TS13, RNA in situ) PMID:21331042
- Gdf11 (growth differentiation factor 11): (TS13, RNA in situ) PMID:38559809
- Wnt3a (WNT family member 3A): (TS13, RNA in situ) PMID:21331042

Structure: caudal lateral epiblast
Identifier: EMAPA:38268
Parent terms: is a body region
